# Uric acid urolithiasis independent of gout

Organism: Homo sapiens
Source: Human Phenotype Ontology gene annotations

Genes with this phenotype in their diseases (2):
- SLC22A12 (solute carrier family 22 member 12): Hereditary renal hypouricemia (ORPHA:94088, frequent)
- SLC2A9 (solute carrier family 2 member 9): Hereditary renal hypouricemia (ORPHA:94088, frequent)

Identifier: HP:0008651
Parent terms: is a Uric acid nephrolithiasis
